Organism: Homo sapiens
Source: miEAA, GO Annotations indirect mature

microRNAs (137):
hsa-miR-6833-5p, hsa-miR-4733-5p, hsa-miR-4643, hsa-miR-6893-3p, hsa-miR-6832-5p, hsa-miR-603, hsa-miR-4446-5p, hsa-miR-8078, hsa-miR-7159-5p, hsa-miR-548ae-3p, hsa-miR-6499-3p, hsa-miR-451b, hsa-miR-548j-3p, hsa-miR-548x-3p, hsa-miR-4279, hsa-miR-590-3p, hsa-miR-3157-5p, hsa-miR-874-5p, hsa-miR-92a-3p, hsa-miR-193b-5p, hsa-miR-1303, hsa-miR-335-5p, hsa-miR-3199, hsa-miR-6715b-5p, hsa-miR-1253,
hsa-miR-6077, hsa-miR-676-5p, hsa-miR-4760-3p, hsa-miR-4775, hsa-miR-365b-5p, hsa-miR-95-5p, hsa-miR-6775-3p, hsa-miR-342-5p, hsa-miR-4302, hsa-miR-6892-3p, hsa-miR-4465, hsa-miR-1297, hsa-miR-3613-3p, hsa-miR-1976, hsa-miR-4422, hsa-miR-615-3p, hsa-miR-501-5p, hsa-miR-4742-5p, hsa-miR-520h, hsa-miR-4755-5p, hsa-miR-6504-3p, hsa-miR-548aj-3p, hsa-miR-361-3p, hsa-miR-6799-3p, hsa-miR-329-3p,
hsa-miR-8485, hsa-miR-4438, hsa-miR-150-5p, hsa-miR-4313, hsa-miR-5584-5p, hsa-miR-4536-5p, hsa-miR-197-3p, hsa-miR-421, hsa-miR-4692, hsa-miR-8062, hsa-miR-548n, hsa-miR-6752-3p, hsa-miR-3133, hsa-miR-5186, hsa-miR-4499, hsa-miR-150-3p, hsa-miR-4272, hsa-miR-4789-5p, hsa-miR-186-3p, hsa-miR-365a-5p, hsa-miR-520g-3p, hsa-miR-7-5p, hsa-miR-4311, hsa-miR-5011-5p, hsa-miR-6814-5p,
hsa-miR-2276-5p, hsa-miR-4289, hsa-miR-4664-5p, hsa-miR-5697, hsa-miR-483-5p, hsa-miR-122-3p, hsa-miR-548b-3p, hsa-miR-6747-3p, hsa-miR-505-3p, hsa-miR-411-5p, hsa-miR-3941, hsa-miR-562, hsa-miR-6873-5p, hsa-miR-3156-5p, hsa-miR-3942-5p, hsa-miR-4269, hsa-miR-4290, hsa-miR-2392, hsa-miR-186-5p, hsa-miR-26a-5p, hsa-miR-1470, hsa-miR-6807-5p, hsa-miR-1243, hsa-miR-362-3p, hsa-miR-1265,
hsa-miR-6755-3p, hsa-miR-6516-3p, hsa-miR-4463, hsa-miR-3977, hsa-miR-151a-3p, hsa-miR-503-3p, hsa-miR-4668-5p, hsa-miR-4773, hsa-miR-4703-5p, hsa-miR-31-5p, hsa-miR-500a-5p, hsa-miR-5008-5p, hsa-miR-548ah-3p, hsa-miR-8052, hsa-miR-5580-3p, hsa-miR-4789-3p, hsa-miR-4716-5p, hsa-miR-26b-5p, hsa-miR-1276, hsa-miR-1291, hsa-miR-4514, hsa-miR-4752, hsa-miR-370-3p, hsa-miR-4282, hsa-miR-642a-5p,
hsa-miR-1261, hsa-miR-3190-3p, hsa-miR-484, hsa-miR-6835-3p, hsa-miR-548am-3p, hsa-miR-190a-3p, hsa-miR-5006-3p, hsa-miR-548aq-3p, hsa-miR-3173-5p, hsa-miR-4519, hsa-miR-7151-3p, hsa-miR-466

microRNA set: establishment of planar polarity (GO:0001736)
